Phenotype: abnormal cell adhesion
Species: Drosophila melanogaster
Database: FlyBase phenotype annotations (phenotypic class, or the anatomical structure affected)
Description: Phenotype that is any abnormality in cell adhesion (GO:0007155). 'cell adhesion' is defined as: 'The attachment of a cell, either to another cell or to an underlying substrate such as the extracellular matrix, via cell adhesion molecules.'
Identifier: FBcv:0000668
Synonyms: cell adhesion defective
Parent terms: is a phenotype
Child terms with annotated genes: decreased rate of cell adhesion (2)
Aspect: phenotypic class

Genes whose perturbation gives this phenotype (35):
- eve (even skipped): eve<3> PMID:25363762
- Sec23 (Secretory 23): Sec23<9G> (first instar larval stage) PMID:20520821
- Prx2 (Peroxiredoxin 2): Prx2<f08066> PMID:21316590; Prx2<KG05372> PMID:21316590
- rhea (rhea): rhea<C92> (recessive, somatic clone) PMID:25754646; rhea<C90> (recessive, somatic clone) PMID:25754646; rhea<B33> (recessive, somatic clone) PMID:25754646; 44 more
- run (runt): run<3> PMID:25363762
- Vha13 (Vacuolar H[+] ATPase 13kD subunit): Vha13<cnj-356> (somatic clone, third instar larval stage) PMID:25977367
- Tsp2A (Tetraspanin 2A): Tsp2A<1-2> (first instar larval stage) PMID:26848177
- bnl (branchless): bnl<00857> (somatic clone, third instar larval stage) PMID:22384378
- N (Notch): N<55e11> (germline clone) PMID:25521289; N<Ax-E2> (germline clone) PMID:25521289
- alpha-Cat (alpha Catenin): α-Cat<1> (adult stage, somatic clone) PMID:25653389
- sdk (sidekick): sdk<Δ15> (pupal stage) PMID:31353315; sdk<MB05054> (embryonic stage) PMID:31353316; sdk<MB05054> (embryonic stage) PMID:31353315
- Optix (optix): Optix<1> (late third instar larval stage, somatic clone) PMID:25074684
- E2f1 (E2F transcription factor 1): E2f1<rM729> (somatic clone, third instar larval stage) PMID:30735663
- mbt (mushroom bodies tiny): mbt<P1> (wandering third instar larval stage) PMID:30885947; mbt<P1> (somatic clone, wandering third instar larval stage) PMID:30885947
- chb (chromosome bows): chb<2> PMID:20457764
- crb (crumbs): crb<11A22> (adult stage) PMID:22608020
- Apc (APC-like): Apc<Q8> (adult stage) PMID:28708826
- fra (frazzled): fra<3> (embryonic stage) PMID:27618756
- bor (belphegor): bor<1520> (somatic clone, third instar larval stage) PMID:30735663
- shg (shotgun): shg<1> (late third instar larval stage, somatic clone) PMID:25074684; shg<373> (maternal effect) PMID:21316590; shg<2> (maternal effect) PMID:21316590; 1 more
- sli (slit): sli<2> (embryonic stage) PMID:27618756
- InR (Insulin-like receptor): InR<574> (somatic clone, third instar larval stage) PMID:30735663
- l(2)gl (lethal (2) giant larvae): l(2)gl<4> (pupal stage, somatic clone - tissue specific) PMID:34493070
- Vha26 (Vacuolar H[+]-ATPase 26kD subunit): Vha26<okg-696> (somatic clone, third instar larval stage) PMID:25977367
- ed (echinoid): ed<GD2575> (cell autonomous, larval stage) PMID:21795280
- Vav (Vav guanine nucleotide exchange factor): Vav<3> (pupal stage, somatic clone) PMID:25813543; Vav<2> (pupal stage, somatic clone) PMID:25813543
- jub (Ajuba LIM protein): jub<54> (embryonic stage) PMID:30006462
- Mmp1 (Matrix metalloproteinase 1): Mmp1<Q112stop> (embryonic stage) PMID:28192468
- asp (abnormal spindle): asp<E3> (third instar larval stage) PMID:24142104
- fng (fringe): fng<L73> (germline clone) PMID:25521289; fng<13> (germline clone) PMID:25521289
- bark (bark beetle): bark<L200> PMID:25982676
- Slik (Sterile20-like kinase): Slik<1> (embryonic stage 17) PMID:31511253
- mxc (multi sex combs): mxc<1> (larval stage) PMID:37615261
- LanB1 (LanB1): LanB1<1P3> PMID:19906841; LanB1<1B1> PMID:19906841
- Sec24CD (Secretory 24CD): Sec24CD<IP> (first instar larval stage) PMID:20520821

Further genes annotated to more specific terms (2):
- ena (enabled)
- NimB5 (Nimrod B5)
